Neuroepithelial cells, Brain
Homo sapiens, singleCellBase

Subtypes: Proliferative neuroepithelial
Papers: Electrophysiological Maturation of Cerebral Organoids Correlates with Dynamic Morphological and Cellular Development
Tissue: Brain

Markers, PMID 32976764 (1):
SOX2
